acetylglucosaminyltransferase activity
Homo sapiens, Harmonizome dataset GO Molecular Function Annotations 2015

Catalysis of the transfer of an N-acetylglucosaminyl residue from UDP-N-acetyl-glucosamine to a sugar. (Gene Ontology, GO_0008375)

Link: http://amigo.geneontology.org/amigo/term/GO:0008375
Set type: molecular function

Genes (44):
B3GNT5, MGAT4C, B3GNT3, LARGE1, B3GNT1, B3GNT6, ALG13, GCNT7, CCDC126, EXTL3, B3GALNT2, MGAT5, PIGQ, LFNG, XYLT2, MGAT1, EXTL1, PIGP, PIGA, GCNT3, POMGNT2, EXTL2, B3GNT8, XYLT1, MGAT2,
GCNT1, MGAT4A, B3GNT2, GCNT4, EOGT, MGAT4B, A4GNT, MFNG, PIGC, EXT2, EXT1, OGT, B3GNT4, RFNG, PIGH, POMGNT1, MGAT5B, GCNT2, MGAT3
